Organism: Rattus norvegicus
Source: miEAA, GO Annotations indirect mature

microRNAs (1):
- rno-miR-192-5p

microRNA set: regulation of phosphatidylcholine biosynthetic process (GO:2001245)
